Organism: Homo sapiens
Source: miEAA, miRPathDB GO Biological process mature

microRNAs (46):
- hsa-miR-205-5p
- hsa-miR-1471
- hsa-miR-765
- hsa-miR-29a-3p
- hsa-miR-33b-5p
- hsa-miR-124-3p
- hsa-miR-135a-5p
- hsa-miR-8089
- hsa-miR-663a
- hsa-miR-29c-3p
- hsa-miR-218-5p
- hsa-miR-200a-3p
- hsa-miR-9-5p
- hsa-miR-101-3p
- hsa-miR-223-3p
- hsa-miR-222-3p
- hsa-miR-145-5p
- hsa-miR-126-3p
- hsa-miR-200b-3p
- hsa-miR-451a
- hsa-miR-429
- hsa-miR-185-5p
- hsa-miR-125a-5p
- hsa-miR-21-5p
- hsa-miR-214-3p
- hsa-miR-146a-5p
- hsa-miR-1181
- hsa-miR-200c-3p
- hsa-miR-29b-3p
- hsa-miR-6825-5p
- hsa-miR-96-5p
- hsa-miR-128-1-5p
- hsa-miR-452-5p
- hsa-miR-153-3p
- hsa-miR-128-2-5p
- hsa-miR-34a-5p
- hsa-miR-1-3p
- hsa-miR-199a-5p
- hsa-miR-4667-5p
- hsa-miR-203a-3p
- hsa-miR-206
- hsa-miR-376c-3p
- hsa-miR-6836-5p
- hsa-miR-6132
- hsa-miR-138-5p
- hsa-miR-4700-5p

microRNA set: regulation of neurogenesis
